# negative regulation of endocytic recycling

Organism: Mus musculus
Source: Gene Ontology annotations
Aspect: biological process
Evidence codes: IBA biological aspect of ancestor; IEA electronic annotation; ISO sequence orthology; ISS sequence or structural similarity

Any process that stops, prevents or reduces the frequency, rate or extent of endocytic recycling.

Genes annotated directly (3):
- Arhgap8 (Rho GTPase activating protein 8): involved in, IBA
- Mtmr4 (myotubularin related protein 4): involved in, ISS; ISO
- Arhgap1 (Rho GTPase activating protein 1): involved in, IBA; IEA; ISO

Further genes annotated to more specific terms (1):
Aldh7a1

Identifier: GO:2001136
Parent terms: is a negative regulation of intracellular transport; is a regulation of endocytic recycling
Regulates: negatively regulates endocytic recycling
Child terms with annotated genes: negative regulation of endosome to plasma membrane protein transport (1)
